Set: OVCAR-8
Species: Homo sapiens
Database: Harmonizome dataset COSMIC Cell Line Gene CNV Profiles
Set type: cell line
Association: gene-cell line associations by copy number variation of gene across cell lines
Measurement: copy number variation by microarray

High copy number (73):
INSIG2, CCDC93, DUSP1, PTPN4, TMEM185B, EPB41L5, TMEM177, SCTR, AGL, RTCA, FRRS1, LRRC39, MIR548D1, MIR548AA1, SASS6, S1PR1, MIR553, SLC71A1, SLC35A3, PALMD, TRMT13, EXTL2, CDC14A, DPH5, DBT,
SLC30A7, VCAM1, GPR88, PLPPR4, PTBP2, DPYD-AS1, RNU6-31P, UTP23, MIR3610, RAD21, RAD21-AS1, AARD, EIF3H, LINC00536, MED30, SLC30A8, COLEC10, TNFRSF11B, MAL2, DSCC1, CCN3, TAF2, SAMD12-AS1, ENPP2, LOC100130744,
ANKH, SAMD12, OTULINL, MIR4637, TRIO, DEPTOR, FBXL7, MTBP, HAS2, HAS2-AS1, SNTB1, MRPL13, COL14A1, SNORA31, HSPA13, ABCC13, RALB, NRIP1, SAMSN1-AS1, LOC388813, SAMSN1, DPYD, TRPS1

Low copy number (26):
SPMAP2, SHC2, C2CD4C, MIER2, PLPP2, OR4F17, MECOM, EGFEM1P, MIR551B, ZBBX, GOLIM4, PDCD10, SERPINI1, WDR49, SLITRK3, SERPINI2, BCHE, SI, KLK7, NEIL3, AGA, RHD, WWOX, MID1, CFHR3,
CFHR1
